Transcription factor: TCFL5 (transcription factor like 5)
Species: Homo sapiens
Database: ChEA3 tissue library, heart
Content: genes co-expressed with the factor in samples of this tissue

Co-expressed genes (300):
HERPUD2, ZFP64, SDCCAG8, BRPF1, TMEM138, SIPA1L3, MAP1LC3C, YRDC, PRKD3, NOS2P3, LY75-CD302, KDM1B, GALK2, C1orf216, AP1G1, SWSAP1, SLC16A2, CC2D1A, IFT20, MROH8, ARSK, DYNC2LI1, SP140L, TULP2, ST7L,
TRPV4, SMCR8, NFKBIB, ZNF419, POLN, RNF212, ZCWPW2, CCDC136, STAP2, SLC17A5, AP1S3, CASP8, TRIQK, ABC7-42404400C24.1, SLC7A14, ANKMY1, IKBKE, GMIP, FRMPD1, MTBP, MPZL3, SGO2, ACAP2, CLCN2, ELAPOR1,
CDO1, INIP, RAP1GAP, INPP5F, THADA, TDRD12, PSG6, ASB7, EMC4, MRI1, ABCC2, KRT18P59, MRM3, NEK2, RNASE10, KCNAB3, SLC36A4, CNBD2, RAET1K, TTPA, ACER3, AP003068.18, TYW5, TAOK2, FAM161A,
CD70, GNG3, CCL28, TEX101, GPN2, DISP1, DEF6, SLC6A11, LRTOMT, PSTPIP1, PPP6C, RP13-130D24.1, CLLU1, HSP90AA2P, RPS11P6, STAR, SPATA21, PDILT, FRMPD2B, LIMK1, RP11-1016B18.1, RP11-331G2.6, PCDHA9, UGT1A10, ARHGAP42P4,
PNPLA1, ANKRD36BP2, SCML4, SULT1C4, GAPDHP20, TP53AIP1, PATE1, SPATA31C1, CHIAP2, AGGF1P3, CACNA1B, RP11-98P2.1, CKAP2P1, SLC25A38P1, PPP1R26P2, RPSAP5, RP11-270M14.1, KCNV2, AC083899.1, ETF1P2, RPSAP69, SHC1P2, AK7, FAM9B, PKMP5,
KRT8P11, GSDMA, USP9YP3, GFRAL, RPL21P135, OR14C36, AC009518.2, DDX6P2, KLK10, RP11-15H7.2, RP11-28O3.1, SIGLEC21P, PRELID3A, OR7D1P, RP11-72M10.8, OR11H6, KRT76, RP11-294C11.8, OPN1MW, KRTAP5-5, TNRC18P3, RP11-160H12.3, DUX4L19, AC007551.2, ZNF33CP,
UBASH3A, NME6, LAX1, SLC51A, MS4A4E, CPB2, OTOG, AC008686.1, MANSC1, SDR42E1, SLC27A5, SLC9A4, KB-1980E6.2, RP11-334E6.2, C4orf36, UPP2, RIMKLBP2, SMOX, ZNF439, C12orf76, RP11-820K3.3, RAET1E, CFAP46, RP11-402K9.1, FCGR3B,
TSSK1A, ACTG1P9, NAV3, RP11-52B19.10, DLGAP1, NABP2, CFAP74, CXCL16, MAP3K15, EVPL, TWIST1, FUT3, HMGB1P8, IL1R2, RP3-499B10.3, ATF6B, CEP76, TREM1, MZB1, EEF1A1P4, EPHA5, FAM90A24, ARHGAP8, NIBAN3, ADARB1,
AMDHD1, GCM1, MUC20P1, ACBD7, ZNF585A, GALR1, CIROZ, KLF2P4, RPS6KA5, SLC26A8, CATSPERG, SPC25, B3GALT1, TGFA, OTOA, RGS8, TMEM68, RP11-386I23.1, ZNF253, NAAA, SLC38A11, NTRK3, USP33, MGMT, PSMD12,
P2RX3, MUC13, PSD4, TRIM66, MYO7A, IL7R, CAMK1G, CEP41, GSG1, MMP8, CCDC125, SGK3, VRK2, ZFR2, SEC14L6, MDS2, TSPAN19, VDR, KCNC2, ZNF114, GCNT3, PLEKHD1, MPPED1, RP11-526A4.1, POP5,
ZNF677, ZNF687, MAGIX, USP19, ZNF566, ADH4, SANBR, MFSD2B, CD101, SLIRP, CDH15, NEIL3, TAF8, KCNJ10, TRPT1, RP11-212P7.1, FBXO24, FOXRED1, TENM1, PRDM7, C16orf95, ZNF765, BMP8B, TMEM191C, PLD6,
APOBEC3G, C16orf89, ZNF724, KRT15, ZNF556, DCDC1, RP11-345J4.3, CTRL, CTD-3105H18.18, PROSER3, DDX25, UQCC3, TTC19, CNTN1, NUPR1, TNFRSF9, CACNA1A, CINP, NT5DC3, ARFGAP3, TSR3, DCAF16, HDDC3, RELB, PCDHGC3
